# meiotic chromosome segregation (GO:0045132)

Organism: Drosophila melanogaster
Source: FlyEnrichr library GO Biological Process GeneRIF Predicted zscore
Set type: genes predicted for the term from their co-expression with genes already linked to it

Genes (41):
Acf, ADD1, asp, bin3, Blm, Cenp-C, CoRest, del, dup, dx, E(bx), east, elg1, feo, Girdin, H, hang, Marcal1, msk, msl-1, Mgtor, mu2, mus101, nito, Nup153,
Nup154, Nup358, Pcl, PolD1, PolH, polybromo, Ranbp21, Rbf, rig, Sas-4, Set8, Spc105R, srl, Sym, woc, yem
